STO609
Homo sapiens, Probes & Drugs

Targets (20):
- CYP2D6 (cytochrome P450 family 2 subfamily D member 6 (gene/pseudogene)): biochemical pActivity 4.8
- CASP7 (caspase 7): biochemical pActivity 5.4
- CYP1A2 (cytochrome P450 family 1 subfamily A member 2): biochemical pActivity 4.8
- KMT2A (lysine methyltransferase 2A): biochemical pActivity 4.88
- CSNK2B (casein kinase 2 beta): biochemical pActivity 6.72
- CASP1 (caspase 1): biochemical pActivity 5.5
- MAPT (microtubule associated protein tau): biochemical pActivity 4.8
- CAMKK1 (calcium/calmodulin dependent protein kinase kinase 1): inhibitor; biochemical pActivity 6.85
- CYP2C19 (cytochrome P450 family 2 subfamily C member 19): biochemical pActivity 5.4
- CSNK2A1 (casein kinase 2 alpha 1): biochemical pActivity 6.72
- MKNK1 (MAPK interacting serine/threonine kinase 1): biochemical pActivity 6.92
- CSNK2A2 (casein kinase 2 alpha 2): biochemical pActivity 6.72
- CYP2C9 (cytochrome P450 family 2 subfamily C member 9): biochemical pActivity 6.8
- LEF: biochemical pActivity 4.5
- MEN1 (menin 1): biochemical pActivity 4.88
- RORC (RAR related orphan receptor C): biochemical pActivity 5.0
- PIM2 (Pim-2 proto-oncogene, serine/threonine kinase): biochemical pActivity 6.96
- DYRK2 (dual specificity tyrosine phosphorylation regulated kinase 2): biochemical pActivity 6.02
- PIM3 (Pim-3 proto-oncogene, serine/threonine kinase): biochemical pActivity 7.08
- CAMKK2 (calcium/calmodulin dependent protein kinase kinase 2): inhibitor; biochemical pActivity 7.4; cellular pActivity 6.92
